Relations of Homo sapiens INO80D in MSigDB transcription factor motif sets, through Pathway Commons

INO80D has its expression controlled by AR; FOXO4; GTF3A; MEF2A; PAX4; POU1F1; RELA; SOX5; SP1; STAT1; TCF3; YY1.